# mitochondrial tryptophanyl-tRNA aminoacylation

Organism: Mus musculus
Source: Gene Ontology annotations
Aspect: biological process
Evidence codes: IBA biological aspect of ancestor

The process of coupling tryptophan to tryptophanyl-tRNA in a mitochondrion, catalyzed by tryptophanyl-tRNA synthetase. In tRNA aminoacylation, the amino acid is first activated by linkage to AMP and then transferred to either the 2'- or the 3'-hydroxyl group of the 3'-adenosine residue of the tRNA.

Genes annotated directly (1):
- Wars2 (tryptophanyl tRNA synthetase 2 (mitochondrial)): involved in, IBA

Identifier: GO:0070183
Parent terms: is a tryptophanyl-tRNA aminoacylation; is a tRNA aminoacylation for mitochondrial protein translation
